# CARNOSIC ACID

Organism: Homo sapiens
Source: Probes & Drugs

Targets (19):
- ALDH1A1 (aldehyde dehydrogenase 1 family member A1): biochemical pActivity 4.85
- ALOX12 (arachidonate 12-lipoxygenase, 12S type): biochemical pActivity 5.7
- BCL9 (BCL9 transcription coactivator): biochemical pActivity 5.48; cellular pActivity 5.28
- BLANDM-1: biochemical pActivity 4.57
- CTNNB1 (catenin beta 1): biochemical pActivity 5.48; cellular pActivity 5.28
- CYP2C9 (cytochrome P450 family 2 subfamily C member 9): cellular pActivity 5.04
- CYP3A4 (cytochrome P450 family 3 subfamily A member 4): cellular pActivity 5.37
- FBXO3 (F-box protein 3): biochemical pActivity 5.0
- FDPS (farnesyl diphosphate synthase): biochemical pActivity 4.7
- FFP: biochemical pActivity 5.72
- FTL (ferritin light chain): biochemical pActivity 4.6
- GSTO1 (glutathione S-transferase omega 1): biochemical pActivity 4.21
- HPGD (15-hydroxyprostaglandin dehydrogenase): biochemical pActivity 4.8
- KMT2A (lysine methyltransferase 2A): biochemical pActivity 4.65
- MAPT (microtubule associated protein tau): biochemical pActivity 5.0
- MEN1 (menin 1): biochemical pActivity 4.65
- PNLIP (pancreatic lipase): biochemical pActivity 4.44
- PTGES (prostaglandin E synthase): biochemical pActivity 5.3; cellular pActivity 5.3
- RORC (RAR related orphan receptor C): biochemical pActivity 4.62
